# PMC3531794 F1

Organism: Homo sapiens
Source: Enrichr library PFOCR Pathways 2023
Set type: genes read from a pathway figure of a published paper
Resource: https://pfocr.wikipathways.org/

Genes (10):
JAK1, STAT3, IL27RA, JAK2, GATA3, STAT1, CXCR3, EBI3, AHR, TYK2

Study: PMC3531794
